# CAL120 BREAST TenPx02

Organism: Homo sapiens
Source: Enrichr library CCLE Proteomics 2020
Set type: proteins with high abundance in a cell line or tissue by mass spectrometry
Resource: https://portals.broadinstitute.org/ccle

Genes (183):
UBE2W RPP21 GPATCH2 PSG6 MTCL1 SMIM1 CA4 DCTN2 CCDC102B ADIPOR2 PIP4K2C TNFRSF8 HEXD TRHDE LY6K PKIG SYT13 SERPINB7 MYOM2 ALDH16A1 PADI3 RAD18 STAC CTDSP2 NEK7
PIWIL1 RPTOR CRPPA SNX19 RAP1GAP2 ANKRD28 KLB SYDE1 UNC5C RAB3IP CUL4B LRRC7 LSM1 KLC3 NAPG WTIP ODAD2 USP15 TWSG1 GRTP1 PLCE1 GINS4 SIGLEC10 HPN RELN
SLC44A3 POMK CACNA1C ATP23 NEDD1 ANK1 CALB2 EPHX4 PLCXD3 WDR54 NLRP10 PSG8 ZFP91 ZBTB25 TDRD12 FZD4 TNPO1 KLHDC4 DEGS1 STAC3 POC1A BLTP1 PSG5 CHPT1 IP6K1
UTP20 TRIM58 ZFP62 GCNT2 PDE1C IGHG3 WNT5B USP35 HECW2 VDAC3 FBXW9 WWP1 ARL2 PSG1 FRS2 RASSF1 CHAC2 PRMT1 TSPAN31 TBC1D10B ANKLE1 RAD54B C2orf69 MYPN TSFM
CDKN3 MIA2 ZC3H12D C11orf68 EZHIP SLC2A4RG FAM171A1 FEM1A PAMR1 GLB1L2 SPIRE1 HOOK3 CALCOCO1 PLP2 NETO2 PER3 TTBK1 MLXIPL RFLNB ZNF696 SFRP1 IFT38 ZNF35 SNAP47 CPLANE1
DPH7 IGSF10 ELOVL6 PPP3R2 ANKRD13B FAM91A1 HHIPL2 FGF13 SLITRK4 BAG4 DPF3 CPA4 FAM241A MKRN2 SPAG16 GLRX5 ARL1 IL15RA ADK PLA2G7 HLA-DQB2 BNIP3L CDH10 UNC13D PIDD1
SLC26A2 USP14 DLGAP1 NUF2 IRF3 RRAS DERA IFT88 MT1E RGMB TSC22D2 KLHL27 NPTX1 PSG4 PSG9 NSD3 POSTN CCT2 INPP5E PXDC1 CYRIB LAMB4 DDHD2 GLB1L YEATS4
COL22A1 CDK4 BOD1 SREBF1 HERC4 RETREG1 IKBKB GINS2
